Regulator: ELOA (elongin A)
Species: Homo sapiens
Database: RegNetwork

Targets (5):
ELOB, MED21, NINL, RAP1A, REXO1
